Curated Gene Ontology annotations of one organism
Evidence codes: ISS sequence or structural similarity

arginine kinase activity (molecular function, GO:0004054)
- P51545 (Arginine kinase): enables, ISS

Organism: Penaeus japonicus
